GO term: immunoglobulin complex, circulating
Species: Sus scrofa
Database: Gene Ontology annotations
Description: An immunoglobulin complex that is secreted into extracellular space and found in mucosal areas or other tissues or circulating in the blood or lymph. In its canonical form, a circulating immunoglobulin complex is composed of two identical heavy chains and two identical light chains, held together by disulfide bonds. Some forms of are polymers of the basic structure and contain additional components such as J-chain and the secretory component.
Identifier: GO:0042571
Synonyms: antibody
Parent terms: is a immunoglobulin complex; is a extracellular protein-containing complex
Child terms with annotated genes: IgA immunoglobulin complex, circulating (1); IgM immunoglobulin complex, circulating (2)
Aspect: cellular component
Evidence codes: IBA biological aspect of ancestor

Genes annotated directly: part of, IBA (7):
- A0A8W4FJA1
- A0A8W4FC15
- A0A286ZJZ7
- IGHM
- A0A5G2QXT5
- A0A286ZJL9
- A0A8W4F8U6

Further genes annotated to more specific terms (1):
- JCHAIN (joining chain of multimeric IgA and IgM)
